# GEMIN6

Organism: Homo sapiens
Source: miEAA, miRTarBase mature

microRNAs (52):
hsa-miR-1247-3p hsa-miR-1304-3p hsa-miR-1827 hsa-miR-2276-3p hsa-miR-2467-3p hsa-miR-3120-5p hsa-miR-3161 hsa-miR-3194-3p hsa-miR-329-3p hsa-miR-3612 hsa-miR-3613-3p hsa-miR-362-3p hsa-miR-371a-5p hsa-miR-371b-5p hsa-miR-372-5p hsa-miR-373-5p hsa-miR-377-5p hsa-miR-3941 hsa-miR-411-5p hsa-miR-4257 hsa-miR-4536-5p hsa-miR-4789-3p hsa-miR-493-5p hsa-miR-495-3p hsa-miR-5001-3p
hsa-miR-500b-3p hsa-miR-526b-5p hsa-miR-548ac hsa-miR-548as-3p hsa-miR-548bb-3p hsa-miR-548d-3p hsa-miR-548h-3p hsa-miR-548l hsa-miR-548n hsa-miR-548z hsa-miR-564 hsa-miR-5688 hsa-miR-599 hsa-miR-603 hsa-miR-6086 hsa-miR-616-5p hsa-miR-630 hsa-miR-650 hsa-miR-6510-3p hsa-miR-6516-3p hsa-miR-6778-3p hsa-miR-6796-3p hsa-miR-6836-3p hsa-miR-6888-3p hsa-miR-6890-3p
hsa-miR-8485 hsa-miR-92a-3p
